PD185780
Homo sapiens, Probes & Drugs

Targets (4):
- CCKBR (cholecystokinin B receptor): cellular pActivity 5.41
- OPRD1 (opioid receptor delta 1): biochemical pActivity 6.64; cellular pActivity 7.23
- OPRM1 (opioid receptor mu 1): biochemical pActivity 7.26; cellular pActivity 7.62
- CCKAR (cholecystokinin A receptor): cellular pActivity 5.39
